Disease: pontocerebellar hypoplasia type 2C
Species: Rattus norvegicus
Database: Alliance of Genome Resources disease annotations
Description: A severe pontocerebellar hypoplasia that is characterized by progressive microcephaly, extrapyramidal dyskinesia, seizure and failure to thrive, has material basis in autosomal recessive inheritance of mutation in the TSEN34 gene.
Identifier: DOID:0060269
Synonyms: PCH2C; TSEN34-RELATED CONDITION
Parent terms: is a autosomal recessive disease; is a pontocerebellar hypoplasia type 2
Evidence codes: IEA electronic annotation

Associated genes (1):
- Tsen34 (tRNA splicing endonuclease subunit 34): implicated via orthology, IEA based on TSEN34 (Hsa)
